Dextran Sulfate
Homo sapiens, Harmonizome dataset CTD Gene-Chemical Interactions

A polymer composed of repeating (1->6)-alpha-linked anhydroglucose sulfate units. (Chemical Entities of Biological Interest Ontology, CHEBI_34674)

Link: http://ctdbase.org/detail.go?type=chem&acc=D016264
Set type: chemical
Association: gene-chemical associations by manual literature curation
Measurement: association by literature curation

Genes (70):
- FOSL1 (FOS like 1, AP-1 transcription factor subunit)
- GAST (gastrin)
- TST (thiosulfate sulfurtransferase)
- ARG1 (arginase 1)
- OCLN (occludin)
- PTGS2 (prostaglandin-endoperoxide synthase 2)
- TFRC (transferrin receptor)
- SIRT1 (sirtuin 1)
- IL18 (interleukin 18)
- PPARG (peroxisome proliferator activated receptor gamma)
- IL6 (interleukin 6)
- CYBA (cytochrome b-245 alpha chain)
- TLR4 (toll like receptor 4)
- RELA (RELA proto-oncogene, NF-kB subunit)
- NFKB1 (nuclear factor kappa B subunit 1)
- CXCL2 (C-X-C motif chemokine ligand 2)
- IGF1 (insulin like growth factor 1)
- VEGFA (vascular endothelial growth factor A)
- BAX (BCL2 associated X, apoptosis regulator)
- MRC1 (mannose receptor C-type 1)
- YAP1 (Yes1 associated transcriptional regulator)
- IL12A (interleukin 12A)
- RPS6 (ribosomal protein S6)
- MMP9 (matrix metallopeptidase 9)
- EDN2 (endothelin 2)
- CCL11 (C-C motif chemokine ligand 11)
- PHEX (phosphate regulating endopeptidase X-linked)
- NOS2 (nitric oxide synthase 2)
- IL1B (interleukin 1 beta)
- SEMG2 (semenogelin 2)
- NFE2L2 (NFE2 like bZIP transcription factor 2)
- PCNA (proliferating cell nuclear antigen)
- IL17A (interleukin 17A)
- IL27RA (interleukin 27 receptor subunit alpha)
- CCL2 (C-C motif chemokine ligand 2)
- NFKBIA (NFKB inhibitor alpha)
- IL1RN (interleukin 1 receptor antagonist)
- SERPINA5 (serpin family A member 5)
- MAPK1 (mitogen-activated protein kinase 1)
- MKI67 (marker of proliferation Ki-67)
- FOXP3 (forkhead box P3)
- IL18R1 (interleukin 18 receptor 1)
- TGFB1 (transforming growth factor beta 1)
- IKBKB (inhibitor of nuclear factor kappa B kinase subunit beta)
- LEP (leptin)
- FOS (Fos proto-oncogene, AP-1 transcription factor subunit)
- TNF (tumor necrosis factor)
- IL15 (interleukin 15)
- PIK3R5 (phosphoinositide-3-kinase regulatory subunit 5)
- CASP3 (caspase 3)
- ADAM17 (ADAM metallopeptidase domain 17)
- RASSF1 (Ras association domain family member 1)
- KLK3 (kallikrein related peptidase 3)
- MMP2 (matrix metallopeptidase 2)
- CXCL1 (C-X-C motif chemokine ligand 1)
- STK4 (serine/threonine kinase 4)
- IFNG (interferon gamma)
- TRPV1 (transient receptor potential cation channel subfamily V member 1)
- EREG (epiregulin)
- PTGES (prostaglandin E synthase)
- MAPK3 (mitogen-activated protein kinase 3)
- MPO (myeloperoxidase)
- CYBB (cytochrome b-245 beta chain)
- MCM3 (minichromosome maintenance complex component 3)
- SLC2A1 (solute carrier family 2 member 1)
- IL23A (interleukin 23 subunit alpha)
- CTNNB1 (catenin beta 1)
- IL10 (interleukin 10)
- STAT3 (signal transducer and activator of transcription 3)
- PARP1 (poly(ADP-ribose) polymerase 1)
